bacteriocin transmembrane transporter activity
Escherichia coli K-12, Gene Ontology annotations

Enables the transfer of a bacteriocin from one side of a membrane to the other.

Identifier: GO:0022885
Parent terms: is a xenobiotic transmembrane transporter activity
Child terms with annotated genes: colicin transmembrane transporter activity (3)
Aspect: molecular function
Evidence codes: NAS non-traceable author statement

Complexes and other annotated entities (1):
- Tol-Pal cell envelope complex: enables, NAS PMID:8119930

Further genes annotated to more specific terms (3):
- ompF (outer membrane porin F)
- fepA (ferric enterobactin outer membrane transporter)
- cirA (Fe-catecholate outer membrane transporter CirA)
